# neuroblastoma cell line

Organism: Homo sapiens
Source: Harmonizome dataset TISSUES Text-mining Tissue Protein Expression Evidence Scores
Set type: tissue
Association: protein-tissue associations from automated text-mining of biomedical literature
Measurement: association by text-mining

Genes (1954):
MYCN, CD177, CASP3, NGF, HTR3A, KNG1, NUMBL, ADCY2, PSENEN, TP53, AKT1, NPY, PCDHGC4, BAX, CHAT, DDX1, OPRM1, POLE2, PRNP, RET, GNA15, GNA11, PSEN1, TH, MAPT,
CREB1, ACHE, NEU3, JUN, CASP8, CNR1, CDC42, GDNF, BACE1, MAP2, NTS, RAC3, RAC1, CASP9, MDM2, CALM1, CALM3, CALM2, NGFR, ZMYM5, APP, BDNF, HTT, CEND1, TMEM132A,
PPM1E, ENO2, CNTF, PSEN2, MARCKS, MYBL2, MPHOSPH10, PYY, PARP1, BIRC5, GPRIN1, SOD2, PNOC, NFIC, NFIX, ANXA5, GAP43, KLHL29, SRC, MYC, IGF1, CHRNA4, FRMD7, HDHD5, DHRS4L1,
VIP, GPRIN2, WDR35, OPRL1, CRELD2, FOS, CYRIA, CDKN1A, CDK5, ALK, IFT57, TNFSF10, PSAP, MAP4, SCN8A, SLC39A12, SLC6A2, TARDBP, ST8SIA4, KLHDC10, BCL2L1, PPM1F, MAPK8, RNF207, GSK3B,
PCBP3, NEFH, CAT, NCAM1, NTRK1, SCN3A, ZCCHC8, PNPLA6, PDYN, HDAC9, SST, GAPDH, SYN1, SEC24D, BCL2, CC2D1B, UBE4B, FAAH, L1CAM, SLC18A3, EGR4, MME, JAG2, P2RX7, PDC,
TNF, DOCK11, GUCY2C, P2RY2, PANX1, NPR1, NEU4, MCRIP2, PENK, TRAPPC3, ALG12, SCN2A, SHF, TIAM2, TRIM67, FN1, APOE, PLA2G1B, DOK6, STAT3, CHD3, HSPA4, UGCG, ASCL1, VMA22,
ADRA2B, HRAS, HMOX1, NPS, LIFR, CCND1, LCMT1, CAMK2G, NGB, CALCA, DNTT, PRAF2, DRD2, IGFBP6, ATF6, DNAH8, ERG, MGAT3, TF, DBH, FGF2, ATXN3, IGF2, NCSTN, CC2D1A,
EGR1, GRPR, SGSM1, CHRM3, MTOR, ADAM10, ZNF256, CDK4, APLP2, POMC, MIR184, IL1B, ADM, NF1, CABP7, SCTR, PCDHA9, ZMYND10, B4GALNT1, DFFA, SNX3, DDIT3, PTPA, ESR1, PSMC6,
WAC, EIF2AK3, REST, GAS7, SYP, CAMK2B, NDUFV3, CNTN5, IGF1R, ST8SIA2, HOXD8, SHC3, ID2, CDKN2A, HDAC2, CHGB, GTF2F2, HOXD1, MMP2, FAM163A, CARD17P, PTEN, ARHGEF28, TUBGCP2, RETREG3,
INS, PPME1, NEFM, BNIP3, ETS2, NPFF, EGFR, ABCB1, ADCY6, PCDHA8, TNIP1, NDUFB11, ADCYAP1, EPHA8, PVR, NEFL, MMP9, NES, CDK2, PEX14, KLF14, PIEZO2, HNRNPK, HIF1A, SP1,
CCNB1, MTMR7, CSTF3, SRGAP3, CHGA, AIFM1, B3GNT3, KCNAB3, FGF19, ADCY4, NRSN2, GRK2, PSMB5, ELAVL4, NEUROD6, BCL2L11, CPE, PTGS2, BECN1, RASSF1, CRH, FBXO6, CACNA1H, GRB2, ADCY7,
NTRK2, ST8SIA3, RAP2B, DNAJB1, ELANE, MCF2, CD44, ADCY10, DHRS3, SNX12, CHPF, MTMR9, ADRA2C, INSM1, GDAP1, EPHB2, ALG13, NOTCH1, FASLG, ZNF25, SRSF1, CASP4, GLB1, DLK1, CASP2,
CASP10, LGALS4, LZTFL1, CACNA1I, PREP, ADCY5, RBSN, LIMK1, ZNF133, SHC1, TYRO3, HNRNPC, PLEKHG2, GJA1, YBX1, PHF1, XIAP, GDAP1L1, NCK1, PFDN5, TUBA1A, SSTR2, ADCY1, ADCY3, ADCY9,
MEIS1, NSMCE3, GSTA3, NFE2L2, RBL2, NRF1, GSTA4, GSTA2, B2M, STMN2, SGSM2, PTGIR, GSTA1, MAPK3, PHOX2A, GZF1, SMOX, CHRM2, B3GNT4, RANBP9, KLF9, RAB6A, NR4A2, CASP6, RARS1,
HOXD4, PRICKLE2, DOK4, SQSTM1, TAC1, SIRT1, LGALS3, UBB, SNCA, GPRIN3, PRKAR2B, IGHV3-30, XBP1, EPHB6, LRRN1, GRK6, PRND, IGFBP2, RAB3IP, PROM1, CAMTA1, JPT2, GAREM1, GPX1, SKA3,
HSPA8, ATF6B, CDK11A, DNM2, VPS41, DNAAF4, KCNMA1, DDC, GFAP, PLCB1, TIMP2, NPAS4, RAMP1, KIF1B, RSRC2, DNAJA3, TSN, ADA, NTN1, EIF2S1, RNASEH2A, CASP7, CD248, GALNT9, ENPP2,
CCK, PFDN2, CYTH2, CALCRL, KCNQ3, CTSB, BCHE, TCF20, NEUROD2, DUSP26, PTGDS, GPR171, PTPN11, RB1, MRPS22, ALS2, ERN1, CAV1, ADCY8, ZSCAN1, C1QBP, MBTPS1, ARRB1, PIAS2, PLEKHG5,
NFKBIA, SERPINE2, MECP2, ITGA2, SLC44A1, CDKN1B, NTSR1, MBD1, RAP1GAP2, POLD3, NKX6-2, EMP3, CALCB, ACSBG1, CHRM4, HOXC6, ICAM1, GCLC, CHRM5, CHKA, MYCL, RCOR1, SEBOX, RASSF7, NBR1,
GPR37, DPYSL2, NQO1, H3-7, ENO1, HOXD9, CXCR4, NTF3, MARCHF5, NRG1, GRP, H3-3B, H3-3A, KCNC1, KCNQ2, YY1AP1, DHCR7, ODC1, NME2, MAPK14, MNX1, CLMN, EWSR1, MMP10, SAR1A,
TENM4, DRD4, HCN2, CDK1, DRD1, ARF3, HOXC8, B3GAT1, HNRNPH3, TP53INP1, UBQLN1, GAL, NT5C1A, DES, CAMKK2, DCC, MAOA, KIDINS220, IL6, NDN, CAST, FAM162A, GPR132, GCH1, PGLS,
PPARG, HPRT1, MAP1B, NBAS, SERPINA4, NAA50, HNRNPDL, LDB3, ACSS3, GMEB1, HSP90B1, PPP2R5D, CPEB2, CD46, GGA3, E2F1, INSR, ADRB1, TGFB1, PPM1H, HDAC1, TLE1, ARPC5L, ERN2, HIGD1A,
HSPA5, RABAC1, TTLL1, MZF1, ACTB, TXN, LRPAP1, TIAM1, GRIK2, CNTN6, SPATA21, CALN1, ADRA1A, MIRLET7E, HNRNPF, HMGA1, SUCLG2, NPFFR1, CAV2, CHCHD4, BIRC2, HOXC9, ADRA2A, DAPK3, BNIP2,
CD59, ARL4D, SLC27A2, RASSF5, ST8SIA1, JUND, NRTN, SPART, MPPED2, ALB, TIGAR, CRABP2, CHM, NGRN, XPO1, TRIM17, POLR2F, DRD3, CCND2, HSP90AA1, RAPGEF1, INSRR, FERD3L, ACTG1, MDK,
NEU1, NTF4, RAMP2, VEGFA, SORCS3, BMP7, CRYBA2, TRPV1, FBXL2, RTN1, EEF2, ELAVL2, PTK2, YY1, XAB2, UNC5A, BAG3, ANTXR1, MBD2, PARK7, FYN, SLC18A2, STMN4, TNFSF9, PEG3,
OPTN, NIN, B4GALNT3, KAT2B, ZPR1, DDX6, CELF3, UBC, BMI1, TSNAX, IL2, FLI1, RAB8A, SORL1, INPP5K, KRAS, TGM2, IAPP, KLHL2, TOP2B, CRYZ, ST6GALNAC4, ETS1, RPS27A, NEUROD1,
ESR2, GPX5, HK2, ATF2, SF3A2, EEF1A1P6, ATF3, ITGA1, CAMK2A, HIP1, RASSF10, CDKN3, DOCK6, PIP4K2B, GPX4, TTR, ARHGEF18, DCX, USP29, SMPD2, OGT, UGT8, S100B, CNTFR, VSNL1,
WEE1, CREB3L1, CA11, RAB1B, TOR2A, ZNF174, NOS1, KSR2, MEIS2, LDLR, ATP6V0B, IMPA2, IFNA1, TACR1, SLC8A3, C19orf48P, TAGLN2, SLIRP, PLG, CXCL12, MPHOSPH9, FTL, DLL1, PPY, AGPAT4,
F2R, ADM2, VOPP1, EDNRA, PIEZO1, POLN, SOCS3, RTKN, AHI1, MAP3K5, FTH1, DEAF1, CALR, ARF6, ACE, RAPGEF6, NMD3, EVI5, GRIK5, DIABLO, ACTR1B, CYP26A1, CBY1, TP73, ABTB3,
DECR1, HHAT, CHEK1, EPAS1, SCN7A, PTCH1, CHAC1, ELMO2, MAZ, IGKV1-17, MCM10, ANP32CP, PML, MIR10A, H2AX, GFRA1, STX12, ARRB2, TMOD2, FUT2, PCSK2, DKK3, FGF1, FLT1, PCNA,
TRIM47, DIS3, SIN3B, NR3C1, TXNL1, ABCA2, PLK1, ATG5, UNC50, ARHGAP32, TNFRSF1A, LRRK2, ARHGEF3, LRBA, CD4, TAT, YAF2, DUT, NEDD9, SCN5A, OAS3, TFIP11, CDH2, SP140, ARTN,
CAVIN3, GJA3, MAOB, VBP1, TSPO, PXN, ADRA1D, EIF2AK2, CLK3, PCDH11Y, RELN, RRM2, MGAT5B, MXI1, HLA-A, ADRA1B, SF3A1, TERT, CACNA1G, TAGLN3, DBN1, MGLL, RARA, NRXN2, MAG,
PPP2CA, ZFHX3, RARB, ERBB3, EPX, GRIK4, CLN3, PRDX1, PCDH11X, EBF3, EEF1A1, ARL15, MBP, MGAT5, GDPD5, SRGAP1, PSRC1, VAMP7, PKM, CREBBP, NT5E, RASSF3, DDX47, RASSF6, CUTA,
KDM1A, MOB2, MC4R, ATF4, CETN3, NPY5R, CDK7, HACE1, KHSRP, SORCS2, LGALS1, GLI1, FADS3, ACY3, BTG2, GSTP1, NOTCH3, ADAM19, QPCT, TRAK1, FRS2, KLF10, ARNT2, NET1, SEMA3A,
H1-0, FAXDC2, TOMM34, KCNH3, TFRC, MIR93, INA, NPVF, CENPE, ADAM17, DPYSL3, SYNJ2BP, SLC2A4RG, OXTR, ENPP3, TAF12, SEMA4F, LEPR, TBCC, MLLT1, XRN1, HPCA, MAPRE3, NLE1, ID1,
ARID3B, ADRB3, RPS6KB1, PPT1, SBK1, OSBPL3, ELK1, UACA, POU4F1, MSI1, PRIMA1, ABCA1, ERBB4, AGER, GRIK3, APH1A, RHO, TXNRD2, ABCA5, ETV4, GRK3, TNFRSF1B, EXTL1, SPR, CDK6,
DLEU2L, ELP1, SULT1C2, RBFOX3, ADRB2, NCDN, HOXB5, UQCRC2, CSF2, ARPC5, STIP1, ACAT2, HDAC6, IGKV3-20, ABHD14A, PHLDA1, PACRG, BBS2, PINK1, PRKN, NRDC, NRP1, LIMK2, PCBP1, ACO1,
SYNPO2, RREB1, SMN2, IRF3, SNCAIP, CCL1, MIR363, FURIN, SCG2, MT3, SLC25A27, GUK1, ATF1, RNPEP, SLC40A1, NPAS1, MIR107, BBC3, ASPA, S100A6, GFRA2, SIL1, HDAC8, PCSK1, APLP1,
ACSL1, BACE2, PLCG1, ADAP1, RESP18, DHODH, MFSD12, MN1, H2BC12, TNKS, IDE, RACK1, NHLH2, SNAP25, FXN, NRP2, SKP2, FADD, MAP2K1, HSPA1A, HEPH, ACTN1, PIK3CD, CTSD, AP2B1,
RGS4, ACAT1, SDHB, DHRS4, TNFRSF10A, MTA2, IRS2, CUL7, TMSB10, TNNT1, STAT1, RAD23A, PDCD6IP, DHCR24, TLX3, SPHK1, TGM1, IL2RG, MADD, TACR3, DYRK2, DRG2, PORCN, DYRK1A, TFAM,
GPNMB, HNRNPH1, GSKIP, IRAK1, BSX, PRDX3, CHST14, IRS1, SPAST, CUL1, GPRASP2, RUVBL2, RAB15, TSPAN2, ARID4A, COX4I1, URGCP, SPTAN1, PPP1R17, TACR2, SCG5, CAMKK1, SLC25A1, RAB3B, PCDHB1,
TWNK, WFS1, PRKCI, TRIM16, ILK, SOD1, E4F1, SLC12A5, NCEH1, FLT4, DNM1L, MIR27B, AP1M2, GLI2, PHGDH, PCBP2, SORT1, RNF19A, CYP46A1, AP2M1, PIGG, PLK2, TEAD2, RHD, DYNLL1,
HIPK3, VCL, CAPN2, NAAA, DDIT4, MAP3K13, CEP104, MAPK1, LOX, GLRX, ELAVL3, PIK3C3, GADD45A, TOR1A, GPR162, PLAU, CASS4, ZNF676, GRIN3B, ISG20, EFNB3, CHRM1, CCL4L2, SDC2, ATIC,
FOXRED2, BIRC3, CCL4L1, OAS1, FUS, NRCAM, LY96, ADGRB2, ABCC1, SLC8A1, CRHR2, KEAP1, IFNAR1, CCL3, F13B, ITPR1, SEL1L, ZIC2, SLC25A3, NOTCH4, RTN4, ECE2, ERP44, POU3F2, TPI1,
MTF1, NCOR2, CHRNA3, CAMSAP2, ARHGEF19, HOXD12, ANTXR2, TNFRSF21, RTN3, ATXN1, MFN1, MPST, CHRNA5, WNT3A, RAB35, THAP1, ICA1, SDHAF2, DDX17, HOXD3, ELAVL1, KLK1, VEGFD, JAK1, NPDC1,
CLASP2, TXNDC12, NNMT, TLX1, PDE1A, MYLK3, CCR5, SREBF2, SUV39H2, SULT1A3, APTX, COTL1, UBE2K, RAPGEF3, MYOC, MTHFS, DCP1B, RAB6B, DPYSL4, ACTL6A, NEO1, DUSP1, EPHA5, KMT2A, FABP5,
RAP1GAP, RIC3, TIPARP, APBB1, DFFB, RBM8A, PF4, ENOX1, ART1, PIP5K1A, FOXI1, JAK2, MVP, GALT, ZCRB1, XAF1, MIR10B, NFASC, B3GNT1, GRM8, MFN2, NCOA5, GALC, HOXD11, ATG7,
ZBTB2, DCK, SLC8A2, OPRK1, CD200, VDAC1, DKK2, TRADD, CDA, TAC3, PITX3, NPY1R, PRAMEF6, RXFP4, DAP, EEF2K, DAAM1, APAF1, PLXNB3, DCP1A, HOXD10, CTRL, KATNB1, NF2, POU6F1,
KIF5B, CERK, LGI3, NDUFA2, APBA2, CCL2, KIF5A, HSF1, PER3, NDUFS1, E2F8, ZHX2, ABCC4, DOCK4, UXT, SLC23A1, NRGN, PLEKHM3, NEU2, TDG, YRDC, MANF, SKAP2, CLCF1, MSI2,
MYCBP, HSPA9, CA12, KCNA2, HNRNPA3, BMP5, ANAPC13, CORO1C, SLC25A28, KIFAP3, USP24, MPDZ, HAS1, STX5, CYB5R1, CDS2, TOMM5, NAV3, TRPM7, IGF2BP3, TLR3, PCM1, AS3MT, ARL3, EPHA3,
LMO3, TFAP2A, SCN11A, ARHGAP35, ARF5, FKBP1A, INTU, WDR26, YWHAQ, VAMP4, RBP2, BEND5, CACNB4, HTR2A, DNAJA1, MYL6, RAMP3, GPR12, IFITM2, NUB1, EPO, AHSA1, SRGAP2, GULP1, BLOC1S5,
TP53INP2, OPN5, ACYP1, FABP7, LAMP1, INSL5, DHDH, GRAMD4, GJA5, TAS1R1, NENF, HFE, CAMK4, ACYP2, PDCL, HSPA1L, PARP3, DDX20, SAT1, RGS14, PADI4, GPSM1, THTPA, MAFF, FLRT1,
KCNH2, CSNK1D, ROPN1, SPTBN1, TARS1, TMEM100, ACOT8, SNRNP200, ABCB5, LAMTOR2, DGKZ, MAP2K2, CCL4, GBP2, GPR68, ARC, NFIB, IARS1, CSF3, VGF, CDC25C, MATR3, CISH, PLEKHF1, ALG10,
MARK4, PDE5A, NFIA, TPP1, TRPV2, BDH2, IL32, E2F3, AP2A2, PPP2R2B, CAPRIN2, GNRH2, RAB4A, ARPP19, ALX1, BTRC, TRPC5, RPS9, FBXO2, MYT1, SPHK2, UBQLN2, OTX1, PTGES, FLOT1,
TYRL, PECR, SLC11A2, AKR7A2, DMRTA1, SRSF6, DNASE1L3, ACTR2, MINPP1, KCNH6, RGS7BP, S100A10, STX10, HSPA14, MLLT11, P4HB, EDN2, ARHGEF25, IMPDH1, CDR2, ACP5, NR2E1, USP18, SIGMAR1, TRIO,
FKBP8, UBE2S, GPR4, AIPL1, EIF6, MNT, CRMP1, RFC5, TDP1, SNX1, PHB1, BAIAP2, GEMIN7, STX16, ENTPD2, PCYT1A, HOXD13, STON2, SEMA3D, ERCC5, GNAZ, CELF2, ABCC3, PLSCR1, SULT1A4,
TTYH1, DNER, LIF, RNF13, RIPK4, MYD88, LRRTM3, TPH2, BACH2, MAP3K20, MAP3K12, HRK, SV2C, MAFG, WWOX, PIAS4, GAB1, RFC3, MYO6, ASH2L, PI3, KATNA1, GEMIN5, NPTX2, CDK16,
HCN1, HSF4, PRSS12, RPL37A, GKN2, ZFYVE9, LIG1, ARPC3, CHRNA7, RFC4, PLEK, ARHGEF9, CTSV, GNRHR2, PAK4, GSR, MIR210, KIF20A, KIFBP, S100A13, ECE1, NRXN3, GAGE12F, NDUFS3, RANBP3,
BBS1, PPIF, PRDX5, TRIP10, COX7B, SNCB, TGS1, DRAM1, ASPN, EPOR, TRPM8, ATP13A2, ATP2B3, GABRA2, RACGAP1, EMG1, HIPK2, NOL3, ITPKB, NFKBIE, RGS19, TGM6, TPCN1, EREG, UCHL1,
ATG12, P2RY6, CHMP2B, TPPP, CALY, SCN4B, GABBR2, SLC28A2, EIF2S2, ST3GAL5, DUSP5, NHLRC1, CAMK1, RBBP4, HTATIP2, CTF1, UBE3A, RHAG, PDE4C, SPOCK1, KLK11, PDGFRB, CETN2, RHOQ, SPRY4,
ADORA2A, ST8SIA6, GJC3, TWF2, PCYT1B, LRP10, ITCH, PTDSS2, TNFRSF14, BAG6, NMNAT1, HPS1, ADGRB1, VDAC2, PLCB4, SIRPA, GNPDA1, EDN3, BRIX1, AURKAIP1, GEMIN6, FGFR4, TOM1, SCARB2, DUSP7,
GPR55, GPR148, CACYBP, BICD2, MAP2K4, RAD50, TOMM40, CANT1, PCGF1, MEF2A, E2F4, RNGTT, TANK, RPTOR, CSN1S1, GYS1, CXCR6, ATOX1, NNAT, PLAGL2, C1QB, PANX3, ASIC1, INPP5A, CHRNB3,
TYR, FXR2, HLA-B, RB1CC1, MSN, DPYSL5, ITSN2, TRNAU1AP, WNT1, AHNAK, MIR95, GNB5, LEP, PLXNA2, GABARAPL1, SIVA1, TGM3, NPC1, CTSZ, DOCK1, NRG2, DOCK8, AURKA, CD36, TXNIP,
CAVIN2, KISS1R, SULT4A1, ACTN4, GLUL, AIRE, HNRNPL, GJB2, CKAP5, CACNA2D1, MRE11, E2F6, DAXX, PAM, CGB7, LMO2, ITGB1, ASPH, ALDH1A1, CGB5, ERCC2, NFYB, PDE6D, SRI, ARR3,
AVIL, IFNGR1, H2BC26, PLD2, H2BC18, H2BC9, PDCL2, TCF4, H2BC5, RXFP3, SYT1, RPS3, SKP1, DVL3, TMOD1, RORB, AVP, H2BC1, TPM1, CST4, NPY2R, MIR17, USH1C, HIC1, CGB3,
SLC6A3, CGB8, CRYAB, ITPR3, GJC2, SNAPIN, EPB41L2, XRCC1, NUP214, PLSCR3, CIRBP, H2BC7, H2BC4, MAP1A, UFM1, BANF1, SEMA3C, GABRB3, PRKD1, RAF1, TRAF2, SOCS2, CNNM2, TRPA1, SLC22A4,
DNASE2, SCARB1, CILK1, MELTF, FOXA1, SYNGAP1, LHX8, EPB41L1, SV2B, DYRK1B, TMEFF1, PTPN2, STC2, LGALS7B, SOX2, UTS2, SSR1, SPON1, UCP2, RFC1, CDC25A, CHRNA1, FADS2, RAB7A, SCD5,
MSRA, CHRNA6, KLHL1, SP3, CYTL1, APBA3, H1-2, TRPM2, CLPP, GEMIN4, FOSB, SYN2, SPIN1, KIF1A, AMD1, PTAFR, DUOX1, RHBG, PIAS3, EDEM1, NANOG, KSR1, GSK3A, MED10, YWHAB,
P2RX2, ENC1, CALB1, CALU, CXCL16, DST, MAPRE2, YJU2B, TIMP1, FGFR2, AATF, TSPAN12, GLUD2, HOMER2, SFRP5, TRPC3, CDK9, MGMT, FABP3, PANX2, HAP1, H2AC20, EPHA4, ATP2B4, H2AC18,
H2AC19, BAK1, HGF, SERPINA5, TRPC1, SC5D, NME1-NME2, MAP3K7, TIE1, PNLIP, IFIH1, NR1D1, B3GALNT1, DTNBP1, CCL26, GRM5, SLC27A4, AACS, FKBP4, NFYA, RGS7, RGS2, LMNB2, BMF, STX8,
THRA, TMBIM4, ADHFE1, CISD1, RASGRP1, PDHA2, MON1A, PSPN, PPP3CB, SYT4, APLF, EPHA2, PSMC5, NAV2, CLIP1, RGMB, SUPT5H, ETV5, A2M, RPL10, SH3KBP1, LMO4, LYAR, JUNB, CSF2RB,
MDC1, CPM, FEN1, ICAM5, RAB11A, EDN1, TPT1, PPA1, CCS, RASIP1, NPPA, EFNB2, ATP7A, PTPN3, CRB2, MYH10, AXIN1, PPIA, TRAP1, ADNP, ICAM2, SPSB1, AMBRA1, SCAP, RALGDS,
UNC5C, PIAS1, TAOK1, CDK14, STIM2, ROBO2, SDCBP, HSPA6, GAGE12I, TLR4, SCARF1, CCN3, VCX3A, POLL, SNAP23, ATM, SLC25A14, CUL3, GABARAPL2, PDIA3, KLF4, EPHA1, CNTLN, OPN4, IL24,
PDP1, WASL, TDP2, HCRT, ATCAY, HLA-DQB1, RPH3A, SYN3, ABCF2, PSMD4, GAS1, CANX, COA8, CYGB, RLN3, NDFIP1, EPM2A, PARP2, DKK1, NCS1, SLC5A7, GJC1, UTS2R, POU4F2, COIL,
PQBP1, PTDSS1, TMOD3, RAB3A, IQGAP1, PRMT1, PTCH2, TAS1R3, HAX1, NRXN1, TSC2, DGKB, STX1A, PDHX, QKI, BORA, CYSLTR1, PIK3CA, MTM1, ROS1, PICK1, LAMP2, FIS1, CLINT1, CEBPB,
SCN10A, NEIL2, ELL, TXN2, CPOX, TNR, HINT1, MAP3K9, RALA, SERPINA6, GZMK, GLP1R, MCHR1, ICAM3, PLA2G4A, GSN, ADAMTS1, PPP4C, SUMO3, LAMB2, RHCG, PARD6A, SLC39A4, SH2D3A, MYOZ2,
MCHR2, SSR2, PTPN1, CSK, HCRTR1, CSN3, PTN, STRAP, MAP3K11, BMP6, TNFSF13B, RNF41, DUSP12, MAGT1, TRIB3, CCNG1, DVL1, KIAA0319, SLC2A1, GRIA4, TIMM13, CCN5, ZYX, PPARD, ATP2B2,
CAPN5, LPIN3, BCL11B, SV2A, RXRA, ERCC1, SNORA29, SLC9A5, ARFGEF2, GLO1, PPP2R3A, TLL1, HMGB1, LMX1A, SULT2B1, AKR1C2, RAN, SYCN, SMURF1, ARF1, SNHG12, GCLM, P2RY11, PPAN-P2RY11, HMOX2,
ALOX5, FGF8, ZNF699, GPR18, EN1, XRCC4, CXCR5, COQ2, HAT1, RTN4RL2, TOLLIP, RAP1A, ATP6V0A1, E2F5, IL31RA, LAP3, ACO2, SMG1, RPS6, DYNC1I2, NOCT, ASRGL1, HMBS, DNM1, CCND3,
MMP14, AKAP1, CYP26B1, SUMO2
